interleukin-10 receptor activity
Gallus gallus, Gene Ontology annotations

Combining with interleukin-10 and transmitting the signal from one side of the membrane to the other to initiate a change in cell activity.

Identifier: GO:0004920
Synonyms: IL-10 receptor activity; IL-10R
Parent terms: is a cytokine receptor activity
Aspect: molecular function
Evidence codes: IBA biological aspect of ancestor

Genes annotated directly (1):
- IL10RB (interleukin 10 receptor subunit beta): enables, IBA
